Organism: Drosophila melanogaster
Source: TargetScan Fly 7.2
Method: predicted from conserved seed matches in 3' UTRs; 8mer sites are usually the strongest, then 7mer-m8 and 7mer-A1

Predicted targets whose best site is 7mer-a1 (95):
raptor ssp2 cpx Cyp4s3 CG14082 AhcyL1 ab Mef2 Map205 CG10338 Atg101 ATP8B Octalpha2R CG12769 pHCl-2 CG17778 Mipp2 CG9886 CG4610 HIP Bsg CG11030 DIP-zeta Fur2 Mcr
Crag dve Kua Hrb27C Trpgamma Kul CG11768 Cftr RalGPS Fas2 l(1)sc haf shakB Ih PsGEF Blimp-1 CG14646 JIL-1 cpo chn mbl ktub pcx CG4022 stx
CG15153 for Ppa CG32137 Msp300 Pde9 HIP-R tacc CG42813 CG12219 Dhc93AB Atf3 Smr pes Spec2 drm kirre CG10803 CG42260 CG9784 CG10237 Mad CG2278 neo Mmp2
Scsalpha1 futsch nudE Hk Oatp30B Hsf CG11125 CG9175 Girdin ana Lmpt CG3961 nuf Idgf3 lbk RhoBTB CG34135 nkd NaCP60E vlc

Predicted targets whose best site is 7mer-m8 (89):
sqd, osy, CG43954, Ca-alpha1T, Arf6, CG15760, CG12075, mthl10, CG4896, Adsl, CG8468, Myo31DF, Pgant9, parvin, Osi6, ics, Ilk, CG7878, CG8323, Doc3, wrm1, CG33111, trr, CG13055, Fit1,
gprs, scb, CG14440, H, stck, Trf2, Nxf3, sut1, Nadsyn, flw, Reck, Dysb, pHCl-1, dlg1, S, unc-45, Atg13, para, bru2, Lasp, sax, Ent1, Ask1, CG18265, CG13314,
wts, ps, GluClalpha, Mfe2, CG6583, Psi, Tret1-1, CG42542, Coprox, snRNP-U1-70K, bab1, NKAIN, CG3655, mys, wash, Dyro, sano, CG9839, Vinc, Gli, cold, crok, Muc91C, pros, Mvb12,
SMSr, wrm2, tnc, hfw, pyd, Egfr, CG12883, Spn, Ddr, CG9411, CG31915, tll, CG15772, Osi14

Predicted targets whose best site is 8mer (51):
- Ack-like (Activated Cdc42 kinase-like)
- Ama (Amalgam)
- Axs (Abnormal X segregation)
- Ca-beta (Ca2+-channel-protein-beta-subunit)
- CAP (CAP)
- CG1103 (uncharacterized protein)
- CG12581 (uncharacterized protein)
- CG13295 (uncharacterized protein)
- CG13895 (uncharacterized protein)
- CG18870 (uncharacterized protein)
- CG31195 (uncharacterized protein)
- CG3308 (uncharacterized protein)
- CG42337 (uncharacterized protein)
- CG43366 (uncharacterized protein)
- CG45263 (uncharacterized protein)
- CG6638 (uncharacterized protein)
- CG7166 (uncharacterized protein)
- CG7453 (uncharacterized protein)
- CG9171 (uncharacterized protein)
- Cp110 (Centriolar coiled coil protein 110kDa)
- crim (crimpled)
- Dlish (Dachs ligand with SH3s)
- Dok (Downstream of kinase)
- Fas1 (Fasciclin 1)
- fmt (fiery mountain)
- how (held out wings)
- htl (heartless)
- kibra (kibra)
- LanB2 (Laminin B2)
- Mer (Merlin)
- Mmp1 (Matrix metalloproteinase 1)
- mub (mushroom-body expressed)
- Naprt (Nicotinate phosphoribosyltransferase)
- NTPase (NTPase)
- pasi2 (pasiflora 2)
- Pif1B (PFTAIRE-interacting factor 1B)
- Plp (Pericentrin-like protein)
- Rab9 (Rab9)
- repo (reversed polarity)
- RhoGAP19D (Rho GTPase activating protein at 19D)
- sav (salvador)
- scramb2 (scramblase 2)
- Sh (Shaker)
- Shark (SH2 ankyrin repeat kinase)
- sinu (sinuous)
- T48 (Transcript 48)
- Tis11 (Tis11 zinc finger protein)
- Tsf2 (Transferrin 2)
- waw (waclaw)
- wnd (wallenda)
- yrt (yurt)

microRNA family: miR-124-3p
